folate import across plasma membrane
Homo sapiens, Gene Ontology annotations

The directed movement of folic acid from outside of a cell, across the plasma membrane and into the cytosol.

Identifier: GO:1904447
Synonyms: folate import into cell
Parent terms: is a import across plasma membrane; is a folate transmembrane transport
Aspect: biological process
Evidence codes: IDA direct assay; IEA electronic annotation; ISS sequence or structural similarity

Genes annotated directly (3):
- LRP2 (LDL receptor related protein 2): involved in, ISS; IEA
- SLC19A1 (solute carrier family 19 member 1): involved in, IDA (occurs in retinal pigment epithelial cell; has input 5-methyltetrahydrofolate) PMID:14609557; IDA PMID:22554803; IEA
- SLC46A1 (solute carrier family 46 member 1): involved in, IDA PMID:19389703; IDA PMID:19762432; IDA PMID:34040256; IEA
